GO term: detection of oxygen
Species: Rattus norvegicus
Database: Gene Ontology annotations
Description: The series of events in which an oxygen stimulus is received by a cell and converted into a molecular signal.
Identifier: GO:0003032
Parent terms: is a detection of chemical stimulus; is a response to oxygen levels
Child terms with annotated genes: detection of hypoxia (2)
Aspect: biological process
Evidence codes: ISO sequence orthology

Genes annotated directly (2):
- Slc11a2 (solute carrier family 11 member 2): involved in, ISO
- Sod2 (superoxide dismutase 2): acts upstream of or within, ISO

Shown not to apply (1):
- Slc11a2 : involved in, ISO

Further genes annotated to more specific terms (2):
- Eng (endoglin)
- Tgfb3 (transforming growth factor, beta 3)
